microRNA set: cysteine metabolic process (GO:0006534)
Species: Homo sapiens
Database: miEAA, GO Annotations indirect mature

microRNAs (26):
hsa-miR-4786-5p hsa-miR-30c-5p hsa-miR-101-3p hsa-miR-335-5p hsa-miR-3675-3p hsa-miR-548s hsa-miR-124-3p hsa-miR-4684-5p hsa-miR-4470 hsa-miR-4768-3p hsa-miR-942-3p hsa-miR-30a-5p hsa-miR-6771-3p hsa-miR-433-5p hsa-miR-155-5p hsa-miR-3190-5p hsa-miR-215-5p hsa-miR-548as-3p hsa-miR-30e-5p hsa-miR-6849-3p hsa-miR-30d-5p hsa-miR-192-5p hsa-miR-4433a-3p hsa-miR-30b-5p hsa-miR-3926
hsa-miR-26b-5p
